positive regulation of interferon-beta production
Danio rerio, Gene Ontology annotations

Any process that activates or increases the frequency, rate, or extent of interferon-beta production.

Identifier: GO:0032728
Synonyms: positive regulation of IFN-beta production; up regulation of interferon-beta production; up-regulation of interferon-beta production; upregulation of interferon-beta production
Parent terms: is a positive regulation of type I interferon production; is a regulation of interferon-beta production
Regulates: positively regulates interferon-beta production
Aspect: biological process
Evidence codes: IEA electronic annotation

Genes annotated directly (1):
- mavs (mitochondrial antiviral signaling protein): involved in, IEA
